Organism: Homo sapiens
Source: Gene Ontology annotations
Aspect: molecular function
Evidence codes: IBA biological aspect of ancestor; IDA direct assay; IEA electronic annotation; IMP mutant phenotype; ISS sequence or structural similarity; NAS non-traceable author statement; TAS traceable author statement

Genes annotated directly (45):
- ACTN2 (actinin alpha 2): enables, TAS PMID:1339456
- ACTN3 (actinin alpha 3): enables, TAS PMID:1339456
- ANKRD2 (ankyrin repeat domain 2): enables, NAS PMID:11444853
- ASPH (aspartate beta-hydroxylase): enables, TAS PMID:11007777
- CAPN3 (calpain 3): enables, ISS; IEA
- CSRP1 (cysteine and glycine rich protein 1): enables, IBA
- CSRP2 (cysteine and glycine rich protein 2): enables, IBA
- CSRP3 (cysteine and glycine rich protein 3): enables, IMP PMID:12507422; IBA; IEA
- DAG1 (dystroglycan 1): enables, IMP PMID:18691338
- DMD (dystrophin): enables, IDA PMID:16000376; TAS PMID:3287171
- JPH1 (junctophilin 1): enables, IEA
- KRT18 (keratin 18): enables, ISS; IEA
- KRT19 (keratin 19): enables, IDA PMID:16000376; IEA
- MYBPC1 (myosin binding protein C1): enables, TAS PMID:8375400; IBA
- MYBPC2 (myosin binding protein C2): enables, TAS PMID:8375400; IBA
- MYBPC3 (myosin binding protein C3): enables, IMP PMID:7493025; IBA
- MYBPH (myosin binding protein H): enables, TAS PMID:8486381; IBA
- MYH11 (myosin heavy chain 11): enables, IMP PMID:16444274
- MYH8 (myosin heavy chain 8): enables, NAS PMID:2715179
- MYL1 (myosin light chain 1): enables, IMP PMID:30215711; NAS PMID:3904738; IBA
- MYL11 (myosin light chain 11): enables, TAS PMID:6091059; ISS; IEA
- MYL2 (myosin light chain 2): enables, NAS PMID:17885681; IMP PMID:23365102; IMP PMID:32453731; TAS PMID:8673105
- MYL3 (myosin light chain 3): enables, TAS PMID:2789520
- MYL5 (myosin light chain 5): enables, TAS PMID:1284596
- MYL6 (myosin light chain 6): enables, IDA PMID:16953301; IBA
- MYL6B (myosin light chain 6B): enables, TAS PMID:2304459; TAS PMID:2458299; IBA
- MYL9 (myosin light chain 9): enables, TAS PMID:2526655
- MYOM1 (myomesin 1): enables, TAS PMID:7505783; IBA
- MYOM2 (myomesin 2): enables, TAS PMID:7505783; IBA
- MYOM3 (myomesin 3): enables, IBA
- MYOT (myotilin): enables, TAS PMID:10958653
- NEB (nebulin): enables, TAS PMID:7739042
- NEBL (nebulette): enables, NAS PMID:9733644
- NEXN (nexilin F-actin binding protein): enables, IMP PMID:19881492
- OBSCN (obscurin, cytoskeletal calmodulin and titin-interacting RhoGEF): enables, NAS PMID:11717165
- PDLIM3 (PDZ and LIM domain 3): enables, IEA
- PLEC (plectin): enables, IMP PMID:21109228; TAS PMID:8696340
- SMTN (smoothelin): enables, TAS PMID:8707825
- SORBS2 (sorbin and SH3 domain containing 2): enables, TAS PMID:9211900
- SYNM (synemin): enables, IDA PMID:11737198; IEA; IBA
- TCAP (titin-cap): enables, TAS PMID:9350988; IMP PMID:9817758; IBA
- TPM1 (tropomyosin 1): enables, TAS PMID:8205619
- TPM2 (tropomyosin 2): enables, TAS PMID:7606936
- TPM4 (tropomyosin 4): enables, TAS PMID:8641132
- TTN (titin): enables, IMP PMID:11846417; TAS PMID:7569978; IMP PMID:9817758; IBA

Complexes and other annotated entities (3):
- Titin-Telethonin complex: enables, NAS PMID:16407954
- Dystrophin glycoprotein complex, retinal inner limiting membrane variant: enables, NAS PMID:19899002
- Dystrophin glycoprotein complex, skeletal muscle variant: enables, NAS PMID:19899002

GO term: structural constituent of muscle
The action of a molecule that contributes to the structural integrity of a muscle fiber.
Identifier: GO:0008307
Parent terms: is a structural molecule activity
